Relations of Homo sapiens WNT9B in curated interaction databases, through Pathway Commons

WNT9B interacts with AFM (IntAct) [PMID 26902720]; HECTD3 (IntAct/BioGRID) [PMID 26186194, 28514442, 33961781]; HSPA5 (IntAct/BioGRID) [PMID 26186194, 30021884]; MGMT (BioGRID) [PMID 16226712]; NDUFA2 (IntAct/BioGRID) [PMID 26186194, 28514442, 33961781]; WLS (IntAct) [PMID 22784633]; ZMYM3 (IntAct/BioGRID) [PMID 30021884]; ZZEF1 (IntAct/BioGRID) [PMID 26186194, 28514442, 33961781].